AP3M2
Homo sapiens, miEAA, NPInter mature

microRNAs (39):
- hsa-miR-376b-3p
- hsa-miR-331-3p
- hsa-miR-4308
- hsa-miR-2278
- hsa-miR-181a-3p
- hsa-miR-4291
- hsa-miR-556-3p
- hsa-miR-374a-3p
- hsa-miR-130b-3p
- hsa-miR-369-3p
- hsa-miR-376a-3p
- hsa-miR-515-3p
- hsa-miR-548c-3p
- hsa-miR-146a-3p
- hsa-miR-211-5p
- hsa-miR-638
- hsa-miR-217-5p
- hsa-miR-491-3p
- hsa-miR-4262
- hsa-miR-181d-5p
- hsa-miR-370-3p
- hsa-miR-29a-3p
- hsa-miR-647
- hsa-miR-181c-3p
- hsa-miR-374c-5p
- hsa-miR-3136-5p
- hsa-miR-655-3p
- hsa-miR-205-3p
- hsa-miR-1270
- hsa-miR-204-5p
- hsa-miR-154-3p
- hsa-miR-508-3p
- hsa-miR-620
- hsa-miR-888-3p
- hsa-miR-193b-3p
- hsa-miR-181b-5p
- hsa-miR-4293
- hsa-miR-770-5p
- hsa-miR-664a-3p
